# phosphorylation

Organism: Homo sapiens
Source: Harmonizome dataset GO Biological Process Annotations 2023
Set type: biological process
Association: gene-biological process associations from curated gene annotations
Measurement: association by literature curation

The process of introducing a phosphate group into a molecule, usually with the formation of a phosphoric ester, a phosphoric anhydride or a phosphoric amide. (Gene Ontology, GO_0016310)

Genes (430):
AAK1 ABL1 ACVR1 ACVR1B ACVR1C ACVR2A ACVR2B ACVRL1 ADAM10 ADM2 AKT1 AKT3 ALK AMHR2 APP ATG101 ATG13 ATG14 ATM ATR AURKA AURKB AURKC BCKDK BECN1
BIRC5 BIRC6 BMP2 BMPR1A BMPR1B BMPR2 BMX BRAF BRD2 BRSK1 BRSK2 BTK CAMK1 CAMK2A CAMK2B CAMK2D CAMK4 CAMKK2 CCL11 CCL2 CCNE1 CCNT1 CDC25B CDC42BPA CDC42BPB
CDC42BPG CDCA8 CDK1 CDK10 CDK11A CDK11B CDK14 CDK15 CDK16 CDK17 CDK18 CDK19 CDK2 CDK20 CDK3 CDK4 CDK5 CDK6 CDK8 CDK9 CDKL1 CDKL2 CDKL3 CDKL4 CDKL5
CERK CERKL CHEK1 CHEK2 CHUK CILK1 CLK2 CLK3 COPS2 COPS8 COQ8A COQ8B CREB1 CSF2 CSF2RA CSF2RB CSK CSNK1A1 CSNK1D CSNK1E CSNK1G2 CSNK2A1 CSNK2A2 CSNK2A3 CSNK2B
CTBP1 CTSG DAPK1 DAPK2 DAPK3 DCLK1 DGKA DGKB DGKD DGKE DGKG DGKH DGKI DGKK DGKQ DGKZ DMPK DYRK1A DYRK1B DYRK2 DYRK3 EIF2AK2 EIF2AK3 EIF2AK4 EPHA10
EPHA3 EPHA4 EPHA5 EPHA6 EPHA7 EPHA8 EPHB1 EPHB2 EPHB3 EPHB6 ERBB2 ERG ERN1 ERN2 FAM20A FAM20B FAM20C FASTK FER FGFR1 FGGY FGR FNIP2 FYN GALK2
GAS6 GCK GK3 GK5 GLYCTK GMFB GMFG GNPTAB GNPTG GPI GRK1 GRK2 GRK3 GRK4 GRK5 GRK6 GRK7 GSK3A GSK3B HASPIN HCK HCST HIPK1 HIPK2 HIPK3
HK1 HK2 HK3 HKDC1 HTR2B IGFBP3 IKBKB IKBKE ILF3 ILK INCENP INSR IP6K3 IRAK1 IRAK3 JAK1 JAK2 JAK3 LATS1 LATS2 LCK LIMD1 LIMK1 LIMK2 LIPE
LMTK2 LMTK3 LRRK1 LRRK2 LTK LYN MAK MAML1 MAP2K1 MAP3K1 MAP3K11 MAP3K12 MAP3K13 MAP3K20 MAP3K21 MAP3K5 MAP3K6 MAP3K9 MAP4K1 MAP4K2 MAP4K3 MAP4K4 MAP4K5 MAPK1 MAPK10
MAPK3 MAPK6 MAPK8 MAPK9 MAPKAP1 MAPKAPK2 MARK1 MARK2 MARK3 MARK4 MAST1 MAST2 MELK MEX3B MINK1 MKNK1 MKNK2 MLST8 MORC3 MTOR MYLK3 MYOD1 NADK NEK1 NEK10
NEK11 NEK2 NEK3 NEK4 NEK6 NEK7 NIM1K NTRK1 NUAK1 NUAK2 OXSR1 PAK1 PAK2 PAK3 PAK4 PAK6 PANK2 PANK3 PASK PDGFB PDK1 PDK2 PDK3 PDK4 PDPK1
PEAK1 PEAK3 PGK1 PGK2 PI4KA PICK1 PIK3C3 PIK3CA PIK3CB PIK3CD PIK3CG PIK3R4 PIM1 PIM2 PIM3 PINK1 PKN1 PKN2 PKN3 PLK1 PLK2 PLK4 POMK PPP3CB PPP4R1
PRAG1 PRKAA1 PRKAA2 PRKAB1 PRKACA PRKACB PRKAG1 PRKAG2 PRKAG3 PRKAR1B PRKCA PRKCB PRKCD PRKCE PRKCG PRKCH PRKCI PRKCQ PRKCZ PRKD2 PRKDC PRKG1 PRKG2 PRP4K PRR5
PRRT1 PTK2 PTK2B PTK6 PXK RARA RB1CC1 RICTOR RNASEL ROCK1 ROCK2 ROS1 RPS6KA1 RPS6KA4 RPS6KA5 RPTOR RSKR RUNX3 RYK SGK1 SGK2 SGK3 SHPK SIK1 SIK2
SIK3 SMG1 SNRK SPHK1 SPHK2 SRPK1 SRPK2 STAT3 STK10 STK11 STK17A STK17B STK24 STK25 STK26 STK3 STK36 STK38 STK38L STK39 STK4 STRADA STRADB SYK TAF1
TAF10 TAF11 TAF12 TAF13 TAF2 TAF3 TAF4 TAF4B TAF5 TAF6 TAF7 TAF8 TAF9 TAOK1 TAOK2 TAOK3 TBCK TBK1 TBP TESK2 TGFB1 TGFB2 TGFBR1 TGFBR2 TKFC
TLK1 TLK2 TNIK TNK1 TNK2 TNNI3K TOLLIP TOP1 TP53RK TRIB1 TRIB2 TSSK1B TSSK2 TSSK3 TSSK6 TTBK1 TXK ULK1 UVRAG VRK1 VRK2 WHR1 WNK1 WNK2 WNK3
WNK4 WNT11 XYLB YWHAZ ZAP70

Link: http://amigo.geneontology.org/amigo/term/GO_0016310
